# neurodevelopmental disorder with hypotonia, language delay, and skeletal defects with or without seizures

Organism: Caenorhabditis elegans
Source: Alliance of Genome Resources disease annotations
Evidence codes: IEA electronic annotation

An autosomal dominant intellectual developmental disorder characterized by behavioral abnormalities and developmental delay ranging from mild-to-moderate impaired intellectual development with expressive language delay to severly impaired intellectual development, severe hypotonia with delayed walking or inability to walk, and poor or absent speech that has material basis in heterozygous mutation in the CACNA1C gene on chromosome 12p13.33.

Associated genes (1):
- egl-19 (Voltage-dependent L-type calcium channel subunit alpha): implicated via orthology, IEA based on CACNA1C (Hsa)

Identifier: DOID:0070536
Synonyms: NEDHLSS
Parent terms: is a autosomal dominant intellectual developmental disorder; is a bone disease; is a epilepsy; is a Language Development Disorders; is a Muscle Hypotonia
